GO term: cerebroside transfer activity
Species: Sus scrofa
Database: Gene Ontology annotations
Description: Directly binding to a cerebroside and delivering it either to an acceptor molecule or to a specific location.
Identifier: GO:0140340
Synonyms: cerebroside carrier activity
Parent terms: is a glycolipid transfer activity; is a ceramide transfer activity
Aspect: molecular function
Evidence codes: IEA electronic annotation

Genes annotated directly (1):
- PLEKHA8 (pleckstrin homology domain containing A8): enables, IEA
